# ZNF692 human tf ARCHS4 coexpression

Organism: Homo sapiens
Source: Enrichr library ARCHS4 TFs Coexp
Set type: genes whose expression correlates most with the named gene across public RNA-seq samples
Resource: http://amp.pharm.mssm.edu/archs4

Genes (299):
TNK2, WASH7P, TLE5, WASH6P, NPIPA1, CXXC1, ATP13A1, SYVN1, CC2D1A, NUP210, LRSAM1, GAK, TMEM175, INPPL1, UBAC1, GRK2, CRTC2, OSBPL7, CAPN15, ASPSCR1, CIC, REPIN1, POLD1, KLHL17, TRABD,
CMTR1, HSF4, PIEZO1, MAPK8IP3, TAF1C, FAAP100, LRRC45, USP20, MATCAP1, SELENOO, MINK1, REXO1, PPP1R12C, DCAF15, DDX11, MTA1, ZMIZ2, ATXN2L, CIZ1, MEN1, WDR6, ZSWIM8, FBXL6, PPP6R1, SCRIB,
DENND4B, CPSF7, FBRSL1, NISCH, MROH1, ANAPC2, PRR22, NPDC1, ARHGAP4, PODXL2, FHIP2B, ARFGAP1, CPNE7, BAG6, SCNN1D, POLD2, INTS1, EME2, RUSF1, RP11-514P8.6, SLC35E2B, ILF3, RHOT2, PI4KAP2, RABL6,
CRACR2B, RALY, TCF25, PABPC1L, AKAP8L, PHF19, SH3GLB2, IDUA, CEP131, USP19, SCAP, SNRNP70, CCNL2, PLA2G6, RING1, PRR14, TSC2, HBE1, GTPBP2, MED25, RAB11FIP3, FAM178B, D2HGDH, NSUN5P1, RAVER1,
KDM4B, PCNX3, DUS1L, CPT1B, SYMPK, GGT7, ANKRD30A, SRRM2, CHERP, FAM193B, SYNGAP1, TAOK2, ATG4B, FUS, AP5Z1, TOP3B, LENG8, HSF1, EVL, CHD3, ABCB8, ENGASE, ABCA7, RPUSD1, TMEM63A,
DGKZ, IFITM10, AP1G2, KIFC2, PLCG1, NDOR1, HDAC7, RP11-295K3.1, LRCH4, FASTK, ATP8A2P1, CABIN1, PBX2, VARS1, TMEM259, DNM2, B4GALNT4, VARS2, SLC2A4RG, EHMT2, SLC6A8, LZTR1, PRAME, CENPT, SSH3,
MAN2A2, RTEL1-TNFRSF6B, ZDHHC8, DAZAP1, ACIN1, NUMA1, BTBD2, IRF3, FO538757.1, SLC25A29, MZF1, TMEM198B, RECQL4, MAN2C1, CSNK1G2, KAT2A, ACADVL, OGFR, RHPN1, PABPN1, NPEPL1, SF3A2, PIDD1, ATN1, TPCN1,
TRMT1, SUGP2, CHTF18, CIRBP, GNB2, CPSF1, TYK2, KIF12, ABCB10P4, TELO2, UBALD1, U2AF2, ZFTRAF1, ZNF276, RALGDS, MLLT6, TUBGCP6, TMC6, CDK5RAP3, CLCN7, RGL2, EDC4, DVL1, MOGS, MICAL1,
SGSM2, ULK1, SREBF2, ULK3, TBC1D3L, POM121, NOP53, MYO15B, TBC1D17, SIN3B, INTS11, WASH5P, TCIRG1, SREBF1, ADAMTSL4, DPP7, RXRB, SNAPC4, CDC37, GGA3, EML3, SGSM3, WASH3P, MAP3K11, MICALL2,
GOLGA8A, LMF2, INO80E, PPP1R16A, GTF2H4, POLRMT, NOC2L, NPIPB3, NBEAL2, WASH2P, HMG20B, CHKB, XAB2, PCED1A, GDI1, HBG1, LRRC14, SKIC2, PGGHG, PFKL, QTRT1, NELFB, SIX5, THOP1, HGS,
TTLL3, TMEM94, NEURL4, PRKCSH, ACAP3, PTOV1, KRT8P2, PRPF6, CLK2, E4F1, PTPN23, HDAC10, STK11, POLG, PIM1, TNPO2, GIGYF1, KMT2B, ZNF316, ZC3H3, ADAMTS14, AHSA2P, CNOT3, LDB1, SCAF1,
DOT1L, PRRC2A, PPIL2, SF1, HIP1R, SRRT, TRMT2A, MED15, ZNF865, MBD6, TSC22D4, PLXNB1, GLI4, SH2B1, CLASRP, KDM5C, PNPLA7, AXIN1, SLC75A1, RAB11B, RPL28, NUP214, SAP25, CUL9
